Organism: Homo sapiens
Source: miEAA, miRPathDB GO Biological process mature

microRNAs (28):
- hsa-miR-1255a
- hsa-miR-1255b-5p
- hsa-miR-125b-5p
- hsa-miR-126-3p
- hsa-miR-1301-3p
- hsa-miR-138-5p
- hsa-miR-143-3p
- hsa-miR-1471
- hsa-miR-155-5p
- hsa-miR-15a-5p
- hsa-miR-15b-5p
- hsa-miR-16-5p
- hsa-miR-193b-3p
- hsa-miR-195-5p
- hsa-miR-199a-5p
- hsa-miR-205-5p
- hsa-miR-27a-3p
- hsa-miR-31-5p
- hsa-miR-378a-3p
- hsa-miR-422a
- hsa-miR-451a
- hsa-miR-484
- hsa-miR-491-5p
- hsa-miR-574-3p
- hsa-miR-615-3p
- hsa-miR-625-3p
- hsa-miR-668-3p
- hsa-miR-9-5p

microRNA set: regulation of protein localization to nucleus
